Organism: Macaca mulatta
Source: Gene Ontology annotations
Aspect: molecular function
Evidence codes: IBA biological aspect of ancestor; IEA electronic annotation

Genes annotated directly (3):
- SLC25A23 (solute carrier family 25 member 23): enables, IEA; IBA
- SLC25A24 (solute carrier family 25 member 24): enables, IBA; IEA
- SLC25A41 (solute carrier family 25 member 41): enables, IBA

GO term: ADP:phosphate antiporter activity
Enables the transfer of ADP from one side of a membrane to the other according to the reaction: ADP(out) + phosphate(in) = ADP(in) + phosphate(out).
Identifier: GO:0140988
Synonyms: ADP:inorganic phosphate antiporter activity; inorganic phosphate:ADP antiporter activity
Parent terms: is a ADP transmembrane transporter activity; is a organophosphate:phosphate antiporter activity
